Organism: Homo sapiens
Source: Harmonizome dataset NURSA Protein Complexes
Set type: protein complex
Association: protein-protein complex associations by identification of protein in complex recovered using IP-MS
Measurement: protein complex by immuno-precipitation followed by mass spectrometry

Genes (110):
TUBB, HSPA2, YWHAZ, TUBB4B, PCMTD1, PCBP1, AFG2A, RELA, RFC4, PRDX1, ZMYND8, TPR, PKM, REL, CLTC, VIM, PGAM1, HSPA4L, LDHB, HSPA6, LMNA, RBBP7, PTBP1, DDB1, EEF1A2,
PEBP1, HSPB1, KLHL11, FCSK, ENO1, CHUK, PSMC1, S100P, RAN, GTF2IRD2B, ACTC1, MATR3, NFKB2, TPI1, FLNA, EPRS1, AK2, EEF1G, NUMA1, HNRNPU, DDX17, LDHA, ACTG1, EEF1A1, ACTG2,
NDRG1, TXN, NFKBIA, SHPK, TOP2A, NFKB1, HNRNPK, TPD52, HSP90AB1, AFG2B, DECR1, SEMA6D, UBA52, RFC3, YWHAB, ENO3, GPI, TUBB6, TBCD, CSTA, CINP, DDX39A, HSPA8, PPIA, PARP1,
PCBP3, HSPA5, CALML5, PCBP2, TUBB2A, NACC1, KCTD20, TUBA1B, PFN1, NUCLEOLIN, MAD1L1, TRIP13, ALYREF, ALDOA, NSUN5, WDR19, EIF4A2, TUBA3E, CCT8, RBBP4, HSP90AA1, HSP90B1, GCN1, NFKBIE, GTF2I,
AIRIM, DCD, NFKBIB, DSP, TKT, HSPA1B, ARAP2, GAPDH, TUBA1C, PHGDH

Gene set: BL7051 (RELA)
